# fbn3

Organism: Homo sapiens
Source: Harmonizome dataset GeneRIF Biological Term Annotations
Set type: biological term
Association: gene-biological term associations from literature-supported statements describing functions of genes
Measurement: association by literature curation

fibrillin 3. This gene encodes a protein that belongs to the fibrillin gene family. Fibrillins are extracellular matrix molecules that assemble into microfibrils in many connective tissues. This gene is most highly expressed in fetal tissues and its protein product is localized to extracellular microfibrils of developing skeletal elements, skin, lung, kidney, and skeletal muscle. This gene is potentially involved in Weill-Marchesani syndrome. While several transcript variants may exist for this gene, their full-length natures have not been described to date. [provided by RefSeq, Jul 2008] (NCBI Entrez Gene Database, 84467)

Genes (2):
FBN3 TCF7L2
